Organism: Homo sapiens
Source: Harmonizome dataset Reactome Pathways 2014
Set type: pathway

Genes (52):
ATM, CDC25A, CHEK1, CHEK2, PSMA1, PSMA2, PSMA3, PSMA4, PSMA5, PSMA6, PSMA7, PSMA8, PSMB1, PSMB10, PSMB11, PSMB2, PSMB3, PSMB4, PSMB5, PSMB6, PSMB7, PSMB8, PSMB9, PSMC1, PSMC2,
PSMC3, PSMC4, PSMC5, PSMC6, PSMD1, PSMD10, PSMD11, PSMD12, PSMD13, PSMD14, PSMD2, PSMD3, PSMD4, PSMD5, PSMD6, PSMD7, PSMD8, PSMD9, PSME1, PSME2, PSME3, PSME4, PSMF1, RPS27A, UBA52,
UBB, UBC

Set: p53-Independent DNA Damage Response
Link: http://www.reactome.org/PathwayBrowser/#/R-HSA-69610
